Organism: Homo sapiens
Source: Human Protein Atlas

Genes (122):
- AADACL2 (arylacetamide deacetylase like 2)
- AWAT1 (acyl-CoA wax alcohol acyltransferase 1)
- SCYGR3 (small cysteine and glycine repeat containing 3)
- KRTAP4-12 (keratin associated protein 4-12)
- KRTAP5-11 (keratin associated protein 5-11)
- GPRC5D (G protein-coupled receptor class C group 5 member D)
- DCD (dermcidin)
- DGAT2L6 (diacylglycerol O-acyltransferase 2 like 6)
- KRTAP8-1 (keratin associated protein 8-1)
- SCYGR8 (small cysteine and glycine repeat containing 8)
- KRTAP3-1 (keratin associated protein 3-1)
- KRTAP4-9 (keratin associated protein 4-9)
- KRTAP2-2 (keratin associated protein 2-2)
- KRTAP24-1 (keratin associated protein 24-1)
- KRTAP1-4 (keratin associated protein 1-4)
- KRT34 (keratin 34)
- HOPX (HOP homeobox)
- KRTAP6-1 (keratin associated protein 6-1)
- KRTAP12-3 (keratin associated protein 12-3)
- KRTAP9-2 (keratin associated protein 9-2)
- BLMH (bleomycin hydrolase)
- KRTAP5-4 (keratin associated protein 5-4)
- AWAT2 (acyl-CoA wax alcohol acyltransferase 2)
- NIPAL4 (NIPA like domain containing 4)
- KRTAP4-8 (keratin associated protein 4-8)
- KRTAP5-10 (keratin associated protein 5-10)
- KRT79 (keratin 79)
- KRT31 (keratin 31)
- KRT83 (keratin 83)
- KRT81 (keratin 81)
- KRT86 (keratin 86)
- KRTAP4-5 (keratin associated protein 4-5)
- KRTAP4-2 (keratin associated protein 4-2)
- EPPK1 (epiplakin 1)
- KRTAP5-5 (keratin associated protein 5-5)
- KRTAP4-7 (keratin associated protein 4-7)
- KRTAP16-1 (keratin associated protein 16-1)
- KRTAP10-11 (keratin associated protein 10-11)
- KRTAP10-6 (keratin associated protein 10-6)
- KRT28 (keratin 28)
- HS3ST6 (heparan sulfate-glucosamine 3-sulfotransferase 6)
- KRTAP9-8 (keratin associated protein 9-8)
- KRTAP9-9 (keratin associated protein 9-9)
- HOXC13 (homeobox C13)
- KRT26 (keratin 26)
- TREX2 (three prime repair exonuclease 2)
- KRTAP12-2 (keratin associated protein 12-2)
- KRTAP13-2 (keratin associated protein 13-2)
- KRTAP10-12 (keratin associated protein 10-12)
- MT4 (metallothionein 4)
- KRTAP1-1 (keratin associated protein 1-1)
- KRTAP9-3 (keratin associated protein 9-3)
- KRTAP1-5 (keratin associated protein 1-5)
- KRT39 (keratin 39)
- KRT33B (keratin 33B)
- CALML5 (calmodulin like 5)
- KRTAP9-6 (keratin associated protein 9-6)
- KRTAP4-6 (keratin associated protein 4-6)
- KRT38 (keratin 38)
- KRTAP10-3 (keratin associated protein 10-3)
- KRTAP13-1 (keratin associated protein 13-1)
- KRT37 (keratin 37)
- KRTAP17-1 (keratin associated protein 17-1)
- KRTAP12-1 (keratin associated protein 12-1)
- PRR9 (proline rich 9)
- KRTAP19-5 (keratin associated protein 19-5)
- KRT74 (keratin 74)
- KRTAP10-7 (keratin associated protein 10-7)
- PSAPL1 (prosaposin like 1)
- KRTAP19-3 (keratin associated protein 19-3)
- CXCL14 (C-X-C motif chemokine ligand 14)
- KRTAP4-4 (keratin associated protein 4-4)
- KRTAP2-4 (keratin associated protein 2-4)
- KRTAP7-1 (keratin associated protein 7-1)
- CDSN (corneodesmosin)
- KRTAP5-3 (keratin associated protein 5-3)
- KRTAP1-3 (keratin associated protein 1-3)
- KRTAP10-2 (keratin associated protein 10-2)
- KRT85 (keratin 85)
- KRT82 (keratin 82)
- KRTAP29-1 (keratin associated like protein 29-1)
- KRTAP10-4 (keratin associated protein 10-4)
- KRT35 (keratin 35)
- KRTAP10-10 (keratin associated protein 10-10)
- LGALS7B (galectin 7B)
- FABP9 (fatty acid binding protein 9)
- KRTAP26-1 (keratin associated protein 26-1)
- KRTAP4-3 (keratin associated protein 4-3)
- KRTAP9-4 (keratin associated protein 9-4)
- HOXC12 (homeobox C12)
- GATA3 (GATA binding protein 3)
- KRTAP9-7 (keratin associated protein 9-7)
- KRTAP2-3 (keratin associated protein 2-3)
- SPRR2G (small proline rich protein 2G)
- KRTAP2-1 (keratin associated protein 2-1)
- KRTAP10-1 (keratin associated protein 10-1)
- IL38 (interleukin 38)
- KRTAP10-8 (keratin associated protein 10-8)
- KRT27 (keratin 27)
- KRT75 (keratin 75)
- LORICRIN (loricrin cornified envelope precursor protein)
- KRT25 (keratin 25)
- SCYGR7 (small cysteine and glycine repeat containing 7)
- ELOVL3 (ELOVL fatty acid elongase 3)
- SCYGR2 (small cysteine and glycine repeat containing 2)
- KRTAP4-11 (keratin associated protein 4-11)
- HOXC11 (homeobox C11)
- KRTAP3-2 (keratin associated protein 3-2)
- TCHH (trichohyalin)
- KRT71 (keratin 71)
- CST6 (cystatin E/M)
- SCYGR6 (small cysteine and glycine repeat containing 6)
- KRTAP10-5 (keratin associated protein 10-5)
- MMP27 (matrix metallopeptidase 27)
- KRTAP3-3 (keratin associated protein 3-3)
- KRTAP19-1 (keratin associated protein 19-1)
- LY6G6D (lymphocyte antigen 6 family member G6D)
- PSORS1C2 (psoriasis susceptibility 1 candidate 2)
- S100A3 (S100 calcium binding protein A3)
- KRTAP11-1 (keratin associated protein 11-1)
- KRTAP4-1 (keratin associated protein 4-1)
- KRTAP10-9 (keratin associated protein 10-9)

Gene class: Tissue expression cluster 9: Skin - Hair follicle development
